GO term: sodium:proton antiporter activity
Species: Gallus gallus
Database: Gene Ontology annotations
Description: Enables the transfer of a solute or solutes from one side of a membrane to the other according to the reaction: Na+(out) + H+(in) = Na+(in) + H+(out).
Identifier: GO:0015385
Synonyms: sodium/hydrogen antiporter activity; sodium:hydrogen antiporter activity; sodium:hydrogen exchange activity; sodium:hydrogen exchanger
Parent terms: is a sodium ion transmembrane transporter activity; is a metal cation:proton antiporter activity
Aspect: molecular function
Evidence codes: IBA biological aspect of ancestor; IEA electronic annotation

Genes annotated directly (2):
- CHP1 (calcineurin like EF-hand protein 1): enables, IEA
- SLC9A1 (solute carrier family 9 member A1): enables, IEA

Genes annotated directly: enables, IEA; IBA (9):
LOC422276, SLC9A5, SLC9A4, SLC9A2, SLC9A9, SLC9A7, SLC9A3, SLC9A6, SLC9A8
